proteoglycan biosynthetic process (GO:0030166)
Danio rerio, FishEnrichr library GO Biological Process GeneRIF

Set type: genes linked to the term through PubMed papers that mention both

Genes (12):
- dre-mir-143-1 (microRNA 143-1)
- gja1b (gap junction protein alpha 1b)
- gpc4 (glypican 4)
- hapln1a (hyaluronan and proteoglycan link protein 1a)
- hmmr (hyaluronan mediated motility receptor)
- nppa (natriuretic peptide A)
- nppb (natriuretic peptide B)
- scube1 (signal peptide, CUB domain, EGF-like 1)
- sdc4 (syndecan 4)
- sema3d (sema domain, immunoglobulin domain (Ig), short basic domain, secreted, (semaphorin) 3D)
- tie1 (tyrosine kinase with immunoglobulin-like and EGF-like domains 1)
- wnt5b (wingless-type MMTV integration site family, member 5b)
